microRNA set: D030028A08Rik
Species: Mus musculus
Database: miEAA, NPInter precursor

microRNAs (5):
mmu-mir-132 mmu-mir-200b mmu-mir-27a mmu-mir-27b mmu-mir-375
